ERIODICTYOL CTD 00000357
Homo sapiens, Enrichr library DSigDB

Set type: genes related to a drug: targets, kinase assay hits, perturbation signatures and literature links
Resource: http://tanlab.ucdenver.edu/DSigDB/DSigDBv1.0/

Genes (19):
ABCC1, ALOX15, ALPG, ALPI, ALPL, CYP3A4, GFER, GSTO1, GSTP1, HMOX1, KDM4A, KDM4E, NFE2L2, POLH, POLI, POLK, PPP1CA, PSIP1, TBK1
